ICD10:D76
Homo sapiens, DISEASES (Jensen lab), knowledge channel; confidence from 1 to 5

Genes annotated directly (3):
- STX11 (syntaxin 11): confidence 4, UniProtKB-KW
- PRF1 (perforin 1): confidence 4, UniProtKB-KW
- UNC13D (unc-13 homolog D): confidence 4, UniProtKB-KW
